Organism: Homo sapiens
Source: miEAA, miRBase Seed family mature

microRNAs (1):
hsa-miR-5690

microRNA set: CAGCUAC
